# SOX3 (SRY-box transcription factor 3)

Organism: Homo sapiens
Source: ChEA3, Enrichr query co-occurrence library
Content: the 300 genes that most often appear with the factor in gene lists submitted for enrichment analysis

Co-occurring genes (298):
ZIC3, SOX2, ZIC2, CRABP1, OTX2, SOX11, LRIG1, BMP7, GPC4, INSM1, AURKB, FZD2, EGR1, NNAT, SERPINB8, CXCR4, FOS, NELL2, MYCN, FOXD3, SFRP2, GBX2, KIF1A, FZD9, MEIS2,
HEY2, STC2, RPRM, VIM, ZIC5, CCND1, PAX6, DLL1, LEF1, CYP26A1, FRZB, BHLHE40, THBS1, IGFBP3, SOX21, MEIS1, SOX9, HOOK2, SPON1, TTYH1, GATA3, NPTX2, HEY1, COL2A1, RGMA,
TOX3, PMEL, GPC3, FGF13, FOXC1, ASCL1, IRX2, CCN2, TCF7L1, SOX1, SHISA2, IRX3, NR2F1, NEFL, SALL4, AP1S2, CCN1, ID3, EFNB1, SEMA5B, PTPRZ1, TPM1, VCAN, NCOA3, CXCL12,
EPHA4, ZIC1, TFAP2C, PTN, TGFBI, SALL2, COL1A1, PDGFRA, POU3F1, LHFPL3, MAFB, TNC, KIT, PDZD4, DLK1, EDNRB, ACTA2, SLC30A3, WNT5A, KDR, ID1, IGSF21, LHX1, CHST7, SMOC1,
NPPC, GJA1, LAMA1, FZD7, POU3F2, CDKN1A, SFRP1, CALB2, DPYSL2, PXDN, TMEM47, UBA2, CYP1B1, POU3F3, PHLDA1, CENPF, TXNIP, NR2F2, ANXA1, GDF15, DNMT3B, EGR2, STMN2, JUN, ALPL,
DPYSL4, SP8, IGDCC3, FGFR3, OTX1, CKB, MYC, EGR3, HES5, LPAR1, DLL3, EBF2, NEFM, GAP43, MPPED2, EBF3, BCL11A, RHBDL3, OSER1, CACNA1A, EOMES, ACKR3, CELSR1, ELAVL2, CGNL1,
CDK6, MT2A, MYB, GLI2, VGF, NES, CHEK2, SALL3, PLP1, LIN28A, HS6ST2, DDIT4, GREB1, GADD45G, LFNG, ATF3, PBX3, CA2, PCDH10, CDKN1C, CLDN3, GABRB3, SALL1, GPM6B, ETV4,
KRT18, FOXB1, GATA4, IGFBP2, ADM, ENC1, PCDH8, PITX2, FST, MSX1, STMN3, RASL11B, MN1, ID2, ONECUT2, SOX13, RET, FOXC2, SLC35F1, HOXB2, SYT4, CAMKV, DPYSL5, ALDH1A2, APOE,
CBLN1, IRX1, IRS4, IGSF1, FABP7, ARID4A, SEMA6A, LHX2, PRSS23, DDR2, SLC38A1, SLC7A3, ZMIZ1, COL9A2, TENM4, TSC22D3, TUBB6, SP5, H19, ID4, BAMBI, CRMP1, EFNB2, RHOU, PCDH7,
SHISA3, TUBB2B, LIX1, EFNA2, ATP1A2, SOX17, CNTNAP2, TESC, PODXL, LIN28B, IGFBP4, FLRT3, VAT1L, COLEC11, HMGA2, PCDH1, LOXL2, PCSK1N, LGALS1, CEMIP2, FOXA2, IGFBPL1, FRAS1, CXXC1, TSPAN7,
TBX2, EEF1A2, CDH2, PTCHD1, PKDCC, CLDN6, DPYSL3, CELSR2, FGFR2, SGK1, TUBB2A, NPY, PLPPR3, NR5A2, SPARC, HAND1, PRDM14, COL3A1, INHBB, SLITRK2, FOXA1, ADGRV1, GFRA1, LYPD6, LRP2,
FZR1, CSRP2, TWIST1, PKP2, KLF4, SPOCK2, PXMP2, MEF2C, CTNND2, ECEL1, EN2, LINGO1, EPCAM, OLFM1, NR0B1, EFEMP1, RHOBTB3, FBN2, CDH15, GLI3, NRIP1, NRARP, EZH2
